Gene set: anterior-posterior
Species: Caenorhabditis elegans
Database: WormEnrichr library Anatomy AutoRIF
Set type: genes linked to the term through PubMed papers that mention both

Genes (122):
- apx-1 (Anterior pharynx in excess protein 1;Delta-like protein;EGF-like domain-containing protein)
- cdc-42 (Cell division control protein 42 homolog)
- cdh-4 (Cadherin-4)
- ced-10 (Ras-related protein ced-10)
- ced-9 (Apoptosis regulator ced-9)
- ceh-13 (Homeobox protein ceh-13)
- ceh-34 (Homeobox protein ceh-34)
- cfz-2 (Frizzled-2)
- chin-1 (Chimerin 2)
- cwn-1 (Protein Wnt-1)
- cwn-2 (Protein Wnt-2)
- dgn-1 (Dystroglycan 1)
- dlg-1 (Disks large homolog 1)
- dli-1 (Dynein light intermediate chain)
- dpy-19 (C-mannosyltransferase dpy-19)
- dsh-1 (DiSHevelled related)
- dsh-2 (DiSHevelled related)
- ect-2 (Protein ECT2)
- egl-10 (Regulator of G-protein signaling egl-10)
- egl-15 (Myoblast growth factor receptor egl-15;receptor protein-tyrosine kinase)
- egl-20 (Protein Wnt)
- egl-5 (Homeobox protein egl-5)
- elt-2 (Transcription factor elt-2)
- emb-8 (NADPH--cytochrome P450 reductase)
- end-1 (GATA-type domain-containing protein)
- end-3 (GATA-type domain-containing protein)
- era-1 (Embryonic mRna (mRNA) Anterior)
- eya-1 (Protein phosphatase eya-1)
- F15E6.3 (Glycine-rich cell wall structural protein)
- F46C5.9 (WD_REPEATS_REGION domain-containing protein)
- fozi-1 (Formin-homology and zinc finger domains protein 1)
- ges-1 (Gut esterase 1)
- goa-1 (Guanine nucleotide-binding protein G(o) subunit alpha)
- gpa-16 (Guanine nucleotide-binding protein alpha-16 subunit)
- gpb-1 (Guanine nucleotide-binding protein subunit beta-1;WD_REPEATS_REGION domain-containing protein)
- gpr-1 (G-protein regulator 1)
- gpr-2 (G-protein regulator 2)
- gsk-3 (Glycogen synthase kinase-3)
- ham-1 (Stork-head box protein ham-1)
- his-24 (Histone 24)
- hpl-2 (Chromobox protein homolog hpl-2)
- lag-2 (Protein lag-2)
- let-413 (PDZ domain-containing protein;Protein Scribble homolog let-413)
- let-502 (Rho-associated protein kinase let-502)
- let-99 (Protein let-99)
- lig-4 (DNA ligase IV)
- lin-11 (Protein lin-11)
- lin-12 (lin-12/Notch intracellular domain)
- lin-17 (Frizzled-4)
- lin-18 (Inactive tyrosine-protein kinase RYK)
- lin-22 (Helix-loop-helix protein lin-22)
- lin-32 (Protein lin-32)
- lin-39 (Homeobox protein lin-39)
- lin-44 (Abnormal cell lineage protein 44)
- lin-5 (Spindle apparatus protein lin-5)
- lit-1 (Serine/threonine kinase NLK)
- lrr-1 (PIF1/LRR1 pleckstrin homology domain-containing protein)
- mab-20 (Semaphorin-2A)
- mab-5 (Homeobox protein mab-5)
- max-2 (Serine/threonine-protein kinase max-2;non-specific serine/threonine protein kinase)
- mbk-2 (Dual specificity tyrosine-phosphorylation-regulated kinase mbk-2)
- mei-1 (Meiotic spindle formation protein mei-1)
- mel-11 (cGMP-dependent protein kinase interacting domain-containing protein)
- mes-1 (Protein mes-1)
- mes-2 (Histone-lysine N-methyltransferase mes-2)
- mex-1 (C3H1-type domain-containing protein)
- mex-3 (Growth-regulating factor;K Homology domain-containing protein)
- mex-5 (Zinc finger protein mex-5)
- mex-6 (Zinc finger protein mex-6)
- mig-1 (Frizzled-4)
- mig-2 (Ras-related C3 botulinum toxin substrate 1;Signal recognition particle protein)
- mig-21 (Abnormal cell migration protein 21)
- mig-5 (Segment polarity protein dishevelled homolog mig-5)
- mlc-4 (Myosin regulatory light chain)
- mom-4 (Mitogen-activated protein kinase kinase kinase mom-4)
- mom-5 (Protein mom-5)
- mpk-1 (Mitogen-activated protein kinase mpk-1)
- mrck-1 (Serine/threonine-protein kinase mrck-1;non-specific serine/threonine protein kinase)
- nmy-1 (Myosin-11)
- nmy-2 (Myosin-11)
- pal-1 (Homeobox protein pal-1)
- par-1 (Serine/threonine-protein kinase par-1)
- par-3 (PDZ domain-containing protein;Partitioning defective protein 3)
- par-5 (14-3-3 domain-containing protein;14-3-3-like protein 1)
- par-6 (Partitioning defective protein 6)
- pho-1 (Intestinal acid phosphatase)
- php-3 (Homeobox protein php-3)
- pie-1 (Pharynx and intestine in excess protein 1)
- pkc-3 (Protein kinase C-like 3)
- pod-1 (Coronin-7)
- pod-2 (acetyl-CoA carboxylase;biotin carboxylase)
- pop-1 (Protein pop-1)
- prkl-1 (LIM zinc-binding domain-containing protein)
- ptp-3 (Tyrosine-protein phosphatase Lar-like;protein-tyrosine-phosphatase)
- rab-5 (small monomeric GTPase)
- rec-8 (Meiotic recombination protein rec-8)
- rfip-1 (FIP-RBD domain-containing protein)
- rho-1 (Ras-like GTP-binding protein rhoA)
- rig-6 (Contactin rig-6)
- rnf-1 (RING-type domain-containing protein)
- sax-3 (Protein sax-3)
- sfa-1 (Branchpoint-bridging protein)
- skn-1 (BZIP domain-containing protein;Protein skinhead-1)
- slt-1 (Slit homolog 1 protein)
- smp-1 (Sema domain-containing protein;Semaphorin-1A)
- smp-2 (Sema domain-containing protein)
- spd-3 (Spindle defective protein 3)
- src-1 (Tyrosine protein-kinase src-1)
- sys-1 (Beta-catenin homolog sys-1)
- T16G12.1 (Putative aminopeptidase-2)
- unc-3 (Transcription factor unc-3)
- unc-34 (VASP tetramerization domain-containing protein;VASP_tetra domain-containing protein;WH1 domain-containing protein)
- unc-40 (Netrin receptor unc-40)
- unc-5 (Netrin receptor unc-5)
- unc-53 (Adapter protein unc-53;Calponin-homology (CH) domain-containing protein)
- unc-6 (Netrin unc-6)
- unc-73 (CRAL-TRIO domain-containing protein;DH domain-containing protein;Rho guanine nucleotide exchange factor 26;Triple functional domain protein)
- unc-84 (Nuclear migration and anchoring protein unc-84)
- vab-8 (Kinesin-like protein vab-8)
- vang-1 (Vang-like protein)
- wrm-1 (Armadillo repeat-containing protein wrm-1)
- zyg-8 (Serine/threonine-protein kinase zyg-8)
